# Laryngeal Squamous Cell Carcinoma

Organism: Homo sapiens
Source: DisGeNET, all sources
Class: Neoplastic Process

Score 0.3 or more (3):
PTEN ING1 TNFRSF10B

Score 0.1 to 0.3 (10):
FADS1, CCND1, BCL2, CDKN2A, VCAN, EGFR, TP53, FADS2, MIR145, H3P10

Score below 0.1, mostly text-mined (491):
ERGIC1, STAT3, MMP9, PIK3CA, CTNNB1, EZH2, MMP2, MIR195, CDKN2B, HK2, MMP1, PIK3CB, PIK3CD, PIK3CG, S100A8, FSCN1, AURKA, TERT, ZEB2, HPGDS, CD274, MIR21, AKT1, CDKN1A, GSTM1,
IFI27, CD82, MDM2, MLH1, MT-CO2, NME1, PSMD9, PTGS2, SOX2, VEGFA, EZR, VIM, ZFX, ZNRD2, DCTN6, CADM1, PDCD4, PCDH17, FOXP3, TMED7, ZNF654, ANKRD36B, MYCT1, SLCO6A1, TICAM2,
GSTK1, MIR155, MIR205, MIR221, MIR34A, MIR34C, HOTAIR, TMED7-TICAM2, MTCO2P12, H3P23, NAT2, ALB, ANXA1, BAX, BMI1, CASP3, RUNX3, CRYAB, DIO1, DNMT1, ESR1, ETS1, FGF3, FGFR1, FOXM1,
GPX1, GSTT1, HOXB9, IGF1R, TACSTD2, MMP10, NOTCH1, PKD2, PRKDC, PTPRC, PTPRD, SH3GL2, TIMP1, TIMP2, TNF, WEE1, XRCC1, STC2, TNFSF10, PROM1, YAP1, POSTN, PARK7, SATB2, SNHG1,
CBY1, PRPF31, GALNT7, BCL11A, DCUN1D1, GAS5, NLRP3, MALAT1, MIR143, MIR148A, MIR204, MIR210, MIR223, MIR29C, MIR196B, MIR375, RGMB-AS1, MIR1297, MIR1290, ACHE, ACTB, ACYP2, ADH1B, PARP1, AGER,
AHR, ALK, ANXA5, APAF1, FAS, FASLG, ARRB1, STS, ATF3, ATR, AVP, CEACAM1, BRCA2, CASP8, CAV1, SERPINH1, CCND3, CCNG2, CD9, CD34, ENTPD5, CD44, CD47, CD68, CD69,
CDK1, CDH1, CDK8, CDKN1C, CDR1, CHEK1, CKS2, CCR6, CCR7, COX8A, CLDN7, CPOX, CRKL, CRP, CTLA4, CYP1A1, CYP2D6, CYP2E1, CYP3A4, CYP3A5, DACH1, DAPK1, DIAPH1, DIAPH2, DNMT3B,
E2F1, ECT2, EIF4E, ELAVL2, CTTN, ENG, EPHA7, EPHB6, ERBB2, ERBB3, ERCC1, ESRRG, FGF1, FGF2, FGFR3, FGFR2, FHIT, FOXC1, FOXJ1, FOXO1, FLNA, FN1, FTH1P3, GATA6, GBX2,
GJA1, GPER1, GRN, CXCL2, GSTM2, GSTM3, HDAC1, HIF1A, HLA-A, HLA-B, HMGA1, HMOX1, HOXA9, HOXD13, IGF1, IGF2, IL1B, IL2RA, CXCR2, IL10, IL17A, ILK, INPPL1, ITGA6, ISG20,
ITPR2, KRAS, KRT7, LGALS1, LMX1B, LTA4H, CYP4F3, SMAD2, MAF, MCM4, MCM7, MDM4, MKI67, MMP3, MMP7, MMP8, MMP13, ABCC1, MSH2, MSH3, MSN, MST1R, MT1A, MT1B, MT1E,
MT1F, MT1G, MT1H, MT1JP, MT1M, MT1L, MT1X, MTAP, MTNR1A, MMUT, MYC, MYLK, MYO5A, NOTCH2, YBX1, NT5E, NR4A2, CLDN11, PCNA, PDK1, PDPK1, PECAM1, PIN1, PLAGL2, PLOD2,
PLXNB1, POMC, PPP1R3A, PTPA, PRKAA1, PRKAA2, PRKAB1, MAPK1, MAPK3, PRLR, PTK2, PVT1, PXN, RAF1, RARA, RELA, ROCK1, RPE65, S100A4, S100A11, S100B, CCL18, CXCL5, MAP2K4, TRA2B,
SLPI, SNAI1, SOX1, SOX4, SRY, SSTR2, SSTR5, STC1, STK11, SYK, SYT1, TAL1, ZEB1, TFPI, TGFBR2, TGFBR3, THBS1, TIAM1, TRAPPC10, TNFRSF1A, TOP2A, TP53BP2, UVRAG, WNT1, WNT5A,
WT1, XIST, ST8SIA4, TFPI2, HMGA2, CDK2AP1, SLC7A5, CHAF1B, EOMES, CAVIN2, TP63, SOCS1, TNFSF13, FADD, IQGAP1, SOCS2, CCN4, CCNA1, BCL10, MTA1, CCNB2, PDCD5, AIMP1, MMP20, CD163,
CNOT8, PPIG, COX5A, ADAMTS4, ADAMTS3, KLK4, MDC1, RASSF2, CHAF1A, TENM1, ALG3, SPON2, HOXB13, CIB2, PLK2, HPSE, LILRB1, PRDX3, CKAP4, KLK11, WWP1, ADAMTS5, FAM107A, SIRT1, SLC39A14,
SLC7A11, CHD5, CNTNAP2, LAT, LINC00339, PYCARD, UHRF1, CNOT7, ASAP1, GMNN, ZNF107, SCLY, GDE1, PTOV1, UGT1A1, TUG1, WRAP53, MEG3, ALG1, INTS2, MIB1, SLC22A23, ZNF667, MMP25, GORASP1,
NABP1, WNK1, PPP1R2C, CLPTM1L, TXNDC5, DIAPH3, BCL2L12, LOXL4, DCUN1D5, LZTS2, SNHG12, WNT3A, TSR2, MTDH, ST7-AS1, MIR155HG, CMTM3, CTCFL, SSTR5-AS1, CAMSAP1, TMEM51-AS1, FOXD4L1, HOXA11-AS, RUSC1-AS1, DLX6-AS1,
SOX2-OT, ASPG, MIR100HG, LINC00668, MIR106B, MIR122, MIR125A, MIR126, MIR127, MIR132, MIR137, MIR140, MIR144, MIR149, MIR154, MIR182, MIR183, MIR199B, MIR19A, MIR200C, MIR206, MIR23A, MIR27A, MIR296, MIR31,
MIR33A, MIR93, MIR98, MIR302B, MIR331, MIR335, MIR340, MIR376C, MIR370, MIR373, MIR378A, MIR424, MIR452, MIR493, MIR494, MIR519D, MIR503, MIR506, MIR486-1, MT1IP, UCA1, SNHG20, MIR613, MIR625, POTEF,
DNLZ, DIRC3, MIR300, MIR744, MIR365A, ZNF667-AS1, MIR1246, MIR1205, ZEB2-AS1, OCLN, LINC01605, MIR4497, PTCSC3, LSAMP-AS1, MIR6840, CDR1-AS

UMLS: C0280324
